Organism: Homo sapiens
Source: Alliance of Genome Resources disease annotations
Evidence codes: IAGP association of genotype and phenotype; IEA electronic annotation

Associated genes (4):
- LRP2 (LDL receptor related protein 2): implicated via orthology, IEA based on lrp2a (Dre)
- CYP1B1 (cytochrome P450 family 1 subfamily B member 1): implicated, IAGP PMID:19593207; IAGP PMID:12567107; IAGP PMID:19247456; 6 more | implicated via orthology, IEA based on Cyp1b1 (Mmu)
- FOXC1 (forkhead box C1): implicated via orthology, IEA based on Foxc1 (Mmu)
- TYR (tyrosinase): implicated via orthology, IEA based on Tyr (Mmu)

Disease: buphthalmos
A hydrophthalmos characterized by early onset glaucoma in one or both eyes with elevated intraocular pressure, increased corneal diameter, and swelling of the globe and has symptom early vision loss, photophobia, blepharospasm, tearing, increased corneal diameter, increased corneal thickness, and enlarged globe. Buphthalmos is caused by severe congenital defects of the trabecular meshwork and anterior chamber angle that block aqueous outflow and raises intraocular pressure, leading to optic nerve atrophy and early vision loss.
Identifier: DOID:11211
Synonyms: GLAUCOMA 3A; GLC3; GLC3A; primary congenital glaucoma 3, A; primary congenital glaucoma 3A; simple buphthalmos
Parent terms: is a primary congenital glaucoma; is a hydrophthalmos
